Organism: Canis lupus familiaris
Source: Gene Ontology annotations
Aspect: biological process
Evidence codes: IBA biological aspect of ancestor; IEA electronic annotation

Genes annotated directly (1):
- SLC6A20 (solute carrier family 6 member 20): involved in, IBA; IEA

GO term: L-proline import across plasma membrane
The directed movement of L-proline from outside of a cell, across the plasma membrane and into the cytosol.
Identifier: GO:1904271
Synonyms: L-proline import into cell
Parent terms: is a L-proline transmembrane transport; is a proline import across plasma membrane
